Organism: Danio rerio
Source: FishEnrichr library GO Biological Process GeneRIF Predicted zscore
Set type: genes predicted for the term from their co-expression with genes already linked to it

Genes (103):
- alcamb (activated leukocyte cell adhesion molecule b)
- apela (apelin receptor early endogenous ligand)
- arf1 (ARF GTPase 1)
- bmp2b (bone morphogenetic protein 2b)
- ccndx (cyclin Dx)
- cdh2 (cadherin 2, type 1, N-cadherin (neuronal))
- cdkn1ca (cyclin dependent kinase inhibitor 1Ca)
- cdx1a (caudal type homeobox 1a)
- cdx4 (caudal type homeobox 4)
- cemip2 (cell migration inducing hyaluronidase 2)
- cers2b (ceramide synthase 2b)
- chrd (chordin)
- crabp2b (cellular retinoic acid binding protein 2, b)
- cyp2aa9 (cytochrome P450, family 2, subfamily AA, polypeptide 9)
- dhfr (dihydrofolate reductase)
- dkk1b (dickkopf WNT signaling pathway inhibitor 1b)
- dla (deltaA)
- dld (deltaD)
- dlx3b (distal-less homeobox 3b)
- dpy30 (dpy-30 histone methyltransferase complex regulatory subunit)
- efnb2b (ephrin B2b)
- ewsr1a (EWS RNA binding protein 1a)
- fbl (fibrillarin rRNA 2'-O-methyltransferase)
- fezf2 (FEZ family zinc finger 2)
- fgf24 (fibroblast growth factor 24)
- fgf3 (fibroblast growth factor 3)
- fgf8a (fibroblast growth factor 8a)
- foxa2 (forkhead box A2)
- foxc1a (forkhead box C1a)
- foxi1 (forkhead box i1)
- fzd7a (frizzled class receptor 7a)
- gar1 (GAR1 ribonucleoprotein)
- gata2a (GATA binding protein 2a)
- gata6 (GATA binding protein 6)
- gli2a (GLI family zinc finger 2a)
- gpc4 (glypican 4)
- greb1 (growth regulating estrogen receptor binding 1)
- gsc (goosecoid)
- her1 (hairy-related 1)
- her12 (hairy-related 12)
- her2 (hairy-related 2)
- her8a (hairy-related 8a)
- hes3 (hes family bHLH transcription factor 3)
- hes6 (hes family bHLH transcription factor 6)
- hoxb1a (homeobox B1a)
- hoxd4a (homeobox D4a)
- hspb1 (heat shock protein family B (small) member 1)
- igf2bp1 (insulin like growth factor 2 mRNA binding protein 1)
- irx7 (iroquois homeobox 7)
- ism1 (isthmin 1)
- jun (Jun proto-oncogene, AP-1 transcription factor subunit)
- kri1 (KRI1 homolog)
- lama1 (laminin subunit alpha 1)
- lamb1a (laminin subunit beta 1a)
- lft1 (lefty1)
- lft2 (lefty2)
- meox1 (mesenchyme homeobox 1)
- mespba (mesoderm posterior ba)
- metap2b (methionyl aminopeptidase 2b)
- msgn1 (mesogenin 1)
- myf5 (myogenic factor 5)
- neurog1 (neurogenin 1)
- nkx2.7 (NK2 transcription factor related 7)
- nog1 (noggin 1)
- nog2 (noggin 2)
- nom1 (nucleolar protein with MIF4G domain 1)
- nop10 (NOP10 ribonucleoprotein homolog (yeast))
- nucleolin (nucleolin multifunctional protein)
- olig4 (oligodendrocyte transcription factor 4)
- otx2a (orthodenticle homeobox 2a)
- pes1 (pescadillo ribosomal biogenesis factor 1)
- plod1a (procollagen-lysine, 2-oxoglutarate 5-dioxygenase 1a)
- prickle1a (prickle homolog 1a)
- ptmab (prothymosin alpha b)
- qkia (QKI, KH domain containing, RNA binding a)
- rad51 (RAD51 recombinase)
- rax (retina and anterior neural fold homeobox)
- ripply1 (ripply transcriptional repressor 1)
- rps19 (ribosomal protein S19)
- sae1 (SUMO1 activating enzyme subunit 1)
- sec31a (SEC31 homolog A, COPII coat complex component)
- selenoh (selenoprotein H)
- selenon (selenoprotein N)
- serpinh1b (serpin peptidase inhibitor, clade H (heat shock protein 47), member 1b)
- sfrp1a (secreted frizzled-related protein 1a)
- slc16a1b (solute carrier family 16 member 1b)
- slc4a2a (solute carrier family 4 member 2a)
- slc5a12 (solute carrier family 5 member 12)
- smo (smoothened, frizzled class receptor)
- snai1b (snail family zinc finger 1b)
- sox2 (SRY-box transcription factor 2)
- sox32 (SRY-box transcription factor 32)
- sp5l (Sp5 transcription factor-like)
- tbx16l (T-box transcription factor 16, like)
- utp25 (UTP25 small subunit processor component)
- vangl2 (VANGL planar cell polarity protein 2)
- wls (Wnt ligand secretion mediator)
- wnt3a (wingless-type MMTV integration site family, member 3A)
- wnt5b (wingless-type MMTV integration site family, member 5b)
- wnt8a (wingless-type MMTV integration site family, member 8a)
- yap1 (Yes1 associated transcriptional regulator)
- ybx1 (Y box binding protein 1)
- znfl1 (zinc finger-like gene 1)

Gene list: rhombomere 5 development (GO:0021571)
